GO term: arachidonate 12(R)-lipoxygenase activity
Species: Homo sapiens
Database: Gene Ontology annotations
Description: Catalysis of the reaction: arachidonate + O2 = (5Z,8Z,10E,12R,14Z)-12-hydroperoxyicosa-5,8,10,14-tetraenoate.
Identifier: GO:0106237
Parent terms: is a oxidoreductase activity, acting on single donors with incorporation of molecular oxygen, incorporation of two atoms of oxygen
Aspect: molecular function
Evidence codes: EXP inferred from experiment; IEA electronic annotation

Genes annotated directly (1):
- ALOX12B (arachidonate 12-lipoxygenase, 12R type): enables, EXP PMID:9618483; EXP PMID:9837935; IEA
